Organism: Escherichia coli K-12
Source: Gene Ontology annotations
Aspect: molecular function
Evidence codes: IBA biological aspect of ancestor; IDA direct assay; IEA electronic annotation

Genes annotated directly (1):
- cpdA: enables, IDA PMID:8810311; IEA; IBA

GO term: 3',5'-cyclic-AMP phosphodiesterase activity
Catalysis of the reaction: 3',5'-cyclic AMP + H2O = AMP + H+.
Identifier: GO:0004115
Synonyms: 3',5' cAMP-specific phosphodiesterase activity; 3',5'-cAMP-specific phosphodiesterase activity; 3',5'-cyclic-AMP-specific phosphodiesterase activity; adenosine 3',5'-cyclophosphate-specific phosphodiesterase activity; cAMP-specific phosphodiesterase activity; cyclic AMP-specific phosphodiesterase activity
Parent terms: is a 3',5'-cyclic-nucleotide phosphodiesterase activity
